Organism: Homo sapiens
Source: Harmonizome dataset TISSUES Curated Tissue Protein Expression Evidence Scores
Set type: tissue
Association: protein-tissue associations by integrating evidence from manual literature curation
Measurement: association by literature curation

Genes (25):
- H3C3 (H3 clustered histone 3)
- ATP1B1 (ATPase Na+/K+ transporting subunit beta 1)
- H3C2 (H3 clustered histone 2)
- DNAI1 (dynein axonemal intermediate chain 1)
- WARS1 (tryptophanyl-tRNA synthetase 1)
- CD46 (CD46 molecule)
- H3C8 (H3 clustered histone 8)
- OR7A5 (olfactory receptor family 7 subfamily A member 5)
- SPACA3 (sperm acrosome associated 3)
- PRM2 (protamine 2)
- H3C4 (H3 clustered histone 4)
- H3C1 (H3 clustered histone 1)
- OR7A10 (olfactory receptor family 7 subfamily A member 10)
- H3C12 (H3 clustered histone 12)
- AKAP3 (A-kinase anchoring protein 3)
- H3C6 (H3 clustered histone 6)
- ODF1 (outer dense fiber of sperm tails 1)
- IZUMO4 (IZUMO family member 4)
- H3C11 (H3 clustered histone 11)
- H3C7 (H3 clustered histone 7)
- SPATA6 (spermatogenesis associated 6)
- H3C10 (H3 clustered histone 10)
- AKAP4 (A-kinase anchoring protein 4)
- CCIN (calicin)
- EXO1 (exonuclease 1)

Set: spermatid
One of the haploid cells that are formed by division of the secondary spermatocytes and that differentiate into spermatozoa. (BRENDA Tissue and Enzyme Source Ontology, BTO_0001274)
